Organism: Homo sapiens
Source: Harmonizome dataset HPO Gene-Disease Associations
Set type: phenotype
Association: gene-phenotype associations by mapping disease genes to disease phenotypes
Measurement: association by data aggregation

Genes (25):
ACE, AGT, AGTR1, AQP2, AVPR2, BSND, CASR, CLCNKA, CLCNKB, CLDN16, CTNS, CYP24A1, FAM20A, KCNJ1, KCNJ10, KCNJ5, NPHP1, NPHP3, NPHP4, REN, SARS2, SLC12A1, SLC12A3, SLC5A2, TMEM67

Set: abnormal urine output
Ab abnormal amount of urine production. (Human Phenotype Ontology, HP_0012590)
Link: http://compbio.charite.de/hpoweb/showterm?id=HP:0012590
